microRNA set: NONMMUG037818
Species: Mus musculus
Database: miEAA, NPInter precursor

microRNAs (5):
mmu-mir-145a, mmu-mir-23a, mmu-mir-23b, mmu-mir-302a, mmu-mir-455
